# 2-oxoadipate dehydrogenase activity

Organism: Dictyostelium discoideum
Source: Gene Ontology annotations
Aspect: molecular function
Evidence codes: IEA electronic annotation; ISS sequence or structural similarity

Catalysis of the reaction: 2-oxoadipate + H+ + N(6)-[(R)-lipoyl]-L-lysyl-[dihydrolipoyllysine-residue succinyltransferase] = CO2 + N(6)-[(R)-S(8)-glutaryldihydrolipoyl]-L-lysyl-[dihydrolipoyllysine-residue succinyltransferase].

Genes annotated directly (1):
- odhA (2-oxoglutarate dehydrogenase E1 component): enables, ISS; IEA

Identifier: GO:0160166
Parent terms: is a oxidoreductase activity, acting on the aldehyde or oxo group of donors, disulfide as acceptor
